Set: HOXB5
Species: Homo sapiens
Database: Enrichr library BioPlex 2017
Set type: proteins that physically interact with the named protein or belong to its complex
Resource: http://bioplex.hms.harvard.edu/

Genes (31):
- GNAQ (G protein subunit alpha q)
- HOXC4 (homeobox C4)
- NUP155 (nucleoporin 155)
- SRC (SRC proto-oncogene, non-receptor tyrosine kinase)
- EFR3A (EFR3 homolog A)
- VPS37C (VPS37C subunit of ESCRT-I)
- SVIP (small VCP interacting protein)
- ATP6V0A1 (ATPase H+ transporting V0 subunit a1)
- GNB4 (G protein subunit beta 4)
- CTNNBL1 (catenin beta like 1)
- HDGFL2 (HDGF like 2)
- EFR3B (EFR3 homolog B)
- PALM (paralemmin)
- H1-3 (H1.3 linker histone, cluster member)
- CNTN1 (contactin 1)
- GNAO1 (G protein subunit alpha o1)
- ULBP2 (UL16 binding protein 2)
- GNAZ (G protein subunit alpha z)
- HRAS (HRas proto-oncogene, GTPase)
- ERICH5 (glutamate rich 5)
- YES1 (YES proto-oncogene 1, Src family tyrosine kinase)
- SIRT1 (sirtuin 1)
- LYN (LYN proto-oncogene, Src family tyrosine kinase)
- FYN (FYN proto-oncogene, Src family tyrosine kinase)
- NUP35 (nucleoporin 35)
- PAG1 (phosphoprotein membrane anchor with glycosphingolipid microdomains 1)
- UBTD2 (ubiquitin domain containing 2)
- CCNYL1 (cyclin Y like 1)
- SIRT5 (sirtuin 5)
- CCNY (cyclin Y)
- C12orf75 (chromosome 12 open reading frame 75)
